# DNA recombinase auxiliary factor complex

Organism: Macaca mulatta
Source: Gene Ontology annotations
Aspect: cellular component
Evidence codes: IBA biological aspect of ancestor

A protein complex that binds to a recombinase and incrseases its activity.

Genes annotated directly (1):
- PSMC3IP (PSMC3 interacting protein): part of, IBA

Identifier: GO:0120231
Synonyms: DNA recombinase accessory factor complex; DNA recombinase activator complex
Parent terms: is a enzyme activator complex
